intracellular receptor signaling pathway
Homo sapiens, miEAA, miRPathDB GO Biological process mature

microRNAs (58):
- hsa-miR-15b-5p
- hsa-miR-146a-5p
- hsa-miR-29b-3p
- hsa-miR-548h-3p
- hsa-miR-142-3p
- hsa-miR-214-3p
- hsa-miR-181a-5p
- hsa-miR-18a-5p
- hsa-miR-1181
- hsa-miR-125b-5p
- hsa-miR-34a-3p
- hsa-miR-4750-3p
- hsa-miR-548ac
- hsa-miR-9-5p
- hsa-let-7b-5p
- hsa-miR-203a-3p
- hsa-miR-130a-3p
- hsa-miR-206
- hsa-miR-30c-5p
- hsa-miR-497-5p
- hsa-miR-33a-5p
- hsa-miR-15a-5p
- hsa-miR-27a-5p
- hsa-miR-744-5p
- hsa-miR-27a-3p
- hsa-miR-101-3p
- hsa-miR-126-3p
- hsa-miR-23a-3p
- hsa-miR-424-5p
- hsa-miR-22-3p
- hsa-miR-33b-5p
- hsa-miR-155-5p
- hsa-miR-2277-5p
- hsa-miR-23b-3p
- hsa-miR-10b-5p
- hsa-miR-138-5p
- hsa-miR-21-5p
- hsa-miR-320c
- hsa-miR-708-5p
- hsa-miR-141-3p
- hsa-miR-130b-3p
- hsa-miR-135a-5p
- hsa-let-7c-5p
- hsa-miR-548d-3p
- hsa-miR-106b-5p
- hsa-miR-221-3p
- hsa-miR-10a-5p
- hsa-miR-181b-5p
- hsa-miR-4256
- hsa-miR-182-5p
- hsa-miR-200a-3p
- hsa-miR-34a-5p
- hsa-miR-146b-5p
- hsa-miR-6073
- hsa-miR-144-3p
- hsa-miR-548z
- hsa-miR-548bb-3p
- hsa-miR-195-5p
